Organism: Mus musculus
Source: Gene Ontology annotations
Aspect: biological process
Evidence codes: IEA electronic annotation; IMP mutant phenotype; ISO sequence orthology

Genes annotated directly (2):
- Cd300lf (CD300 molecule like family member F): involved in, IMP PMID:26768664
- Hmgb1 (high mobility group box 1): involved in, IEA; ISO

GO term: negative regulation of apoptotic cell clearance
Any process that stops, prevents or reduces the frequency, rate or extent of apoptotic cell clearance.
Identifier: GO:2000426
Synonyms: negative regulation of apoptotic cell removal; negative regulation of efferocytosis; negative regulation of programmed cell clearance
Parent terms: is a negative regulation of phagocytosis; is a regulation of apoptotic cell clearance
Regulates: negatively regulates apoptotic cell clearance
